# Mandibular Prognathism

Organism: Homo sapiens
Source: miEAA, HMDD precursor

microRNAs (3):
- hsa-mir-1202
- hsa-mir-629
- hsa-mir-638
